# regulation of clathrin-dependent endocytosis

Organism: Canis lupus familiaris
Source: Gene Ontology annotations
Aspect: biological process
Evidence codes: IBA biological aspect of ancestor; IEA electronic annotation

Any process that modulates the frequency, rate or extent of clathrin-mediated endocytosis.

Genes annotated directly (5):
- AAK1 (AP2 associated kinase 1): involved in, IBA; IEA
- BMP2K (BMP2 inducible kinase): involved in, IBA
- CCDC32 (coiled-coil domain containing 32): involved in, IEA
- SMAP1 (small ArfGAP 1): involved in, IEA
- USH1G (USH1 protein network component sans): involved in, IEA

Further genes annotated to more specific terms (2):
UNC119, NEU3

Identifier: GO:2000369
Synonyms: regulation of clathrin coated pit-dependent endocytosis; regulation of clathrin-mediated endocytosis
Parent terms: is a regulation of receptor-mediated endocytosis
Regulates: regulates clathrin-dependent endocytosis
Child terms with annotated genes: negative regulation of clathrin-dependent endocytosis (2)
